Zenarestat
Homo sapiens, DSigDB

Evidence: PubChem bioassay activity

Targets (2):
- NR3C1 (nuclear receptor subfamily 3 group C member 1)
- PPARG (peroxisome proliferator activated receptor gamma)
